# mmu-miR-495-3p

Organism: Mus musculus
Source: RegNetwork

Targets (1098):
1110038F14Rik 4930503E14Rik Aass Abca2 Abcc5 Abhd13 Abhd17c Abl2 Acta1 Actc1 Actr1a Adam22 Adam23 Adamts19 Adamts5 Adgrb3 Adgrg6 Adgrl2 Adgrl3 Adora2a Adprh Adra1a Adra1b Aebp2 Afap1
Aff1 Aff2 Agbl5 Agps Ahctf1 Ahcyl2 AI593442 AI597468 Ak4 Akap17b Akap6 Alcam Alg10 Alpk3 Amer1 Amotl1 Amotl2 Anapc1 Ank2 Ankib1 Ankra2 Ankrd12 Ankrd13c Anxa11 Ap3m1
Apba1 Apbb3 Aph1b Arhgap12 Arhgap21 Arhgap28 Arhgap44 Arhgef12 Arhgef17 Arid1b Arid4a Arid5b Arih1 Arl14epl Arl6ip1 Arnt Arrdc3 Asxl2 Ate1 Atf1 Atf7ip Atg16l2 Atl2 Atoh1 Atp2b2
Atp6v1a Atp8a2 Atrn Atrnl1 Atrx Atxn1 Atxn7 B230219D22Rik B3galt1 B3gnt5 Baiap2 Baz2b BC032203 Bcl11a Bcl11b Bcl2 Bcl2l1 Bcl6b Bclaf1 Bdnf Bdp1 Bend6 Bicd2 Bin3 Bivm
Bloc1s2 Bmi1 Bmpr1b Boc Bptf Braf Brd4 Brwd3 Btbd9 Bud13 Bzw1 C2cd3 C2cd4c C2cd5 C77370 C9orf72 Cacna1d Cacnb4 Cadm1 Cadm2 Cadps2 Camk1d Camk2a Camk2g Camk2n1
Camsap2 Cand1 Capza1 Casc3 Cask Cbfa2t2 Cbfb Cbl Cbln4 Cbx4 Cbx5 Ccdc126 Ccdc14 Ccdc150 Ccdc50 Ccdc88a Ccn4 Ccnd1 Ccnd2 Ccnt2 Ccny Ccp110 Ccser1 Cd164 Cd200r2
Cd247 Cd44 Cd55 Cdc14a Cdc37l1 Cdc42 Cdc42ep4 Cdc5l Cdc6 Cdh1 Cdh12 Cdh2 Cdh20 Cdk14 Cdk17 Cdk6 Cdk8 Cds2 Cdyl Cebpg Cecr2 Celf1 Celf2 Cep15 Cep170
Cep19 Cep350 Cep43 Cep55 Cep57l1 Cep97 Cfap276 Cfdp1 Cflar Chfr Chic2 Chn2 Chst3 Cisd1 Ckap4 Clcn3 Clock Clta Cnbp Cnot2 Cnr1 Cntn2 Cog3 Copg2 Cops7b
Coq10b Cox8c Cpeb2 Cpeb3 Cpne3 Cpne4 Cpsf6 Creb1 Crebzf Crlf3 Csnk1a1 Csnk1e Csnk1g1 Csrnp2 Cstf3 Ctla4 Ctnnd2 Cul4a Cul5 Cutc Cxcl11 Cxcl9 Cxcr4 Cxxc4 Cyb5b
Cyld Cyria Cytip D1Pas1 D430041D05Rik D930048N14Rik Dab1 Dach1 Dact3 Dad1 Dag1 Dbf4 Dcaf10 Dcaf6 Dcbld2 Dclre1b Dctn4 Dcun1d1 Dcun1d3 Ddhd1 Ddhd2 Ddit4 Ddx39b Ddx3x Ddx3y
Ddx42 Ddx46 Dedd Dennd1b Dennd2c Dennd5b Depdc1b Dhx40 Diaph2 Dicer1 Dido1 Dip2c Dlc1 Dll1 Dmc1 Dmd Dmp1 Dmrt1 Dnajc14 Dnajc6 Dner Dnmt1 Dnmt3a Dock1 Dock4
Dolpp1 Dpf1 Dpp8 Drp2 Dsc3 Dstyk Dusp1 Dusp10 Dusp16 Dusp6 Dync1li2 Dynll2 Dynlt5 Dyrk1a E130308A19Rik E2f2 E2f3 E2f5 E330018D03Rik Ebf3 Ebpl Edem3 Efcab14 Ehbp1 Ehf
Ehmt1 Eif1b Eif5 Eif5a Eif5a2 Elavl1 Elavl4 Ell2 Elmod1 Emcn Emd Eml4 Emx2 Eno2 Entpd7 Epb41l2 Epc2 Ephb2 Erlin2 Esr1 Esrrg Etf1 Etnk1 Ets1 Etv3
Ezr Fam114a2 Fam161a Fam168a Fam187a Fam243 Fam53c Fam76b Fam91a1 Fancl Fat1 Fbn2 Fbxl14 Fbxo28 Fbxo3 Fbxo38 Fbxo42 Fbxo43 Fem1b Fezf1 Fgd6 Fgf14 Fign Filip1l Fkbp5
Flcn Flicr Fndc3a Fnip1 Fnip2 Fosl2 Foxc1 Foxg1 Foxk2 Foxo1 Foxo3 Foxp2 Fras1 Frmd4a Frmd6 Fry Fstl1 Fubp1 Fubp3 Fut9 Fyttd1 G3bp2 Gab3 Gabrq Gad2
Galnt13 Gas1 Gbe1 Gcsam Gcsh Gda Gdf6 Gga2 Gid4 Gigyf2 Gjd2 Glcci1 Glce Glis2 Glul Gm5420 Gna13 Gng2 Gnrhr Gpm6a Gpr22 Gria3 Grk3 Grm5 Grm7
Gse1 Gsk3b Gskip Gtf2e2 Gtpbp1 Gucy2f Gzf1 H3f3b Hapln1 Has2 Hbegf Hdgfl2 Hdgfl3 Hells Hey1 Hipk1 Hivep2 Hmgcll1 Hnrnpf Hnrnph1 Hnrnph2 Hnrnpu Hnrnpul2 Hoxa10 Hoxc6
Hoxd1 Hp1bp3 Hs3st5 Hsdl2 Hsf2 Hsp90aa1 Hspa4 Hspa5 Htr1a Htr4 Hycc2 Ift140 Ift80 Ift81 Igf1 Igfbp5 Ikzf1 Il10 Il17re Il1rap Il25 Ilf3 Impact Ino80d Inpp5a
Inpp5f Ip6k3 Irf2bp2 Isl1 Jade1 Jade2 Jak2 Jarid2 Jmjd1c Josd1 Jpt1 Jun Kansl1 Kat2b Kat6a Kcnc2 Kcne5 Kdm2a Khdrbs2 Kif5c Klf9 Klhdc1 Klhl15 Klhl31 Klhl42
Kmt2a Kmt2c Kpna2 Kpna6 Lage3 Large1 Larp4 Lbr Lclat1 Lcorl Ldlrad3 Lgr5 Lhx2 Lhx6 Limch1 Lmx1a Lnpep Lonrf3 Lpar1 Lpcat3 Lrrc1 Lrrc40 Lrrc58 Lrrk1 Lrrk2
Lrrn1 Lrrtm2 Lrrtm3 Lrrtm4 Ltn1 Luc7l3 Lypd6 Mafb Magi1 Mal2 Maml3 Maoa Map3k1 Map3k2 Map3k4 Mapk10 Mapk6 Mapk8 Mapre2 Marchf1 Marchf6 Marcks Mark3 Matn1 Mbnl1
Mbnl2 Mbtd1 Mbtps2 Mcmbp Mcpt1 Mcu Mecom Med1 Med12 Mef2a Mex3c Mfap3l Mff Mfhas1 Mga Mical2 Mid2 Mier1 Mier3 Mink1 Mkrn3 Mlec Mllt1 Mllt3 Mmp3
Mob3b Mob4 Morf4l2 Mphosph9 Mrfap1 Mrpl3 Ms4a2 Msantd3 Msi2 Msx1 Mtf2 Mtfr1l Mtmr12 Mvb12b Mylk Mynn Myo5a Myo6 Myocd Myt1 Myt1l Myzap Naa30 Nab2 Nabp1
Nacc2 Nap1l1 Nat14 Nat8l Ncoa3 Ndst1 Nedd1 Neo1 Neurod6 Neurog2 Nfat5 Nfatc1 Nfib Nfyb Nhlh2 Nhs Nhsl1 Nkap Nkapl Nkrf Nlgn1 Nlrp14 Nlrp3 Nmnat2 Nmnat3
Nmrk2 Npas3 Nptxr Npy1r Nr2f2 Nr2f6 Nr3c1 Nr6a1 Nras Nrbf2 Nrcam Nrp2 Nrxn1 Nrxn2 Nrxn3 Nsd1 Nsl1 Ntrk2 Nucks1 Nufip2 Nup107 Nup153 Nup43 Odz1 Odz2
Ogt Olig3 Onecut1 Onecut2 Osbp Osbp2 Osbpl3 Osbpl8 Otop3 Otud7b P4ha1 Pacrgl Pafah1b1 Pafah1b2 Paip1 Pak3 Pakap Pank3 Papolg Paqr5 Paqr9 Pard3 Parp6 Parpbp Pbrm1
Pbx2 Pcdh10 Pcdh9 Pcdha10 Pcdha11 Pcdha12 Pcdha9 Pcdhac1 Pcdhac2 Pcna Pcnp Pdcd10 Pde8b Pdgfa Pdgfd Pdgfra Pds5b Peak1 Pef1 Peli2 Penk Per2 Pex13 Pfn2 Phf19
Phf20l1 Phf21a Phf6 Phf8 Phip Phlpp1 Phox2b Phtf2 Pigm Pik3r1 Pikfyve Pip4k2b Pip4p1 Pitpnm3 Pja2 Plagl2 Plce1 Plch1 Plcxd3 Plekhh3 Plk4 Plpbp Plppr4 Pnisr Pnn
Pogz Poldip3 Poln Polr3b Pomgnt1 Porcn Pou3f1 Pou3f3 Pou4f1 Pou4f2 Ppfibp2 Ppig Ppm1b Ppm1k Ppp2r5e Ppp4r3a Ppp6r3 Prb1b Prep Prickle1 Prim2 Prkar1a Prkcb Prkd3 Prpf38b
Prpsap2 Prr7 Prrc2a Prrg3 Prrt2 Prrx1 Prtg Psma2 Psmd14 Psmd2 Psme3 Pten Ptf1a Ptgdr Ptgfrn Ptk7 Ptpn1 Ptpra Ptprd Ptpre Ptprf Ptprg Ptprj Pttg1 Pvalb
Qki Qser1 R3hdm2 Rab11b Rab27b Rab2a Rab6b Rab8b Rab9 Rabgap1l Rad18 Rad23b Rai2 Ran Rap1gap2 Rap1gds1 Rap2a Rap2c Rarb Rars1 Rb1 Rbbp4 Rbbp7 Rbfox2 Rbm20
Rbm27 Rbm28 Rbm33 Rbpj Rbpms2 Rc3h2 Reep1 Reps2 Rere Rev1 Rev3l Rffl Rfx4 Rgma Rgs17 Rheb Rhobtb1 Rhoq Rictor Rimklb Ripor2 Rlf Rlim Rmnd5a Rnd3
Rnf150 Rnf170 Rnf38 Rnf6 Rock2 Rorb Rp1l1 Rpgrip1l Rplp0 Rprd1a Rprd2 Rps25 Rps6kb1 Rrad Rsbn1 Rsbn1l Rsf1 Rubcnl Runx1t1 Runx3 Rybp S1pr3 Samd4 Samd8 Samsn1
Satb2 Sbno1 Scai Scamp1 Scaper Scd2 Scd4 Scg2 Scn3a Scn3b Scn8a Sdc4 Sec23a Sec62 Sec63 Sel1l Selenoi Sema3a Sema6b Senp6 Septin6 Septin7 Septin8 Serinc5 Sesn3
Set Setx Sf3a3 Sfmbt2 Sgk1 Sgms1 Sgpp1 Sgsm2 Sh2d2a Sh3bgrl2 Shisal2b Shmt2 Shtn1 Siah1a Six1 Ski Skida1 Skil Slc12a5 Slc12a6 Slc15a1 Slc24a2 Slc24a3 Slc25a26 Slc25a3
Slc30a1 Slc30a3 Slc35f1 Slc38a2 Slc39a8 Slc44a1 Slc49a4 Slc4a4 Slc7a6 Slc8a1 Slf2 Smad1 Smad9 Smc6 Smg8 Smtnl2 Smurf1 Sncb Snhg11 Snrpb Snrpd1 Sntb2 Snw1 Snx11 Snx27
Socs4 Sort1 Sos1 Sox13 Sox5 Sox6 Sox9 Sp1 Sp2 Sp3 Sp4 Spast Spatc1l Spice1 Spr Spryd7 Spsb4 Sptbn1 Spty2d1 Srpk2 Srrm1 Srrm4 Srsf1 Srsf10 Srsf11
Srsf5 Ssh2 Ssr1 Ssr3 Ssx2ip St18 St8sia2 Stag2 Stat3 Stc2 Stk10 Stk38l Stmn2 Strn Stx12 Stx17 Stxbp5 Stxbp6 Sumo1 Supt16 Syncrip Syne1 Syngr1 Syt6 Szrd1
Tacc1 Tanc2 Taok1 Tardbp Tbc1d32 Tbcel Tbl1xr1 Tcerg1 Tcf4 Tcf7 Tcf7l2 Tecpr2 Tesmin Tfap4 Tgfb2 Tgfbr1 Tgfbr3 Tgif1 Thbs1 Thoc1 Thumpd1 Timp2 Tlcd4 Tlk1 Tm9sf3
Tmed10 Tmed2 Tmed9 Tmeff2 Tmem127 Tmem132c Tmem183a Tmem33 Tmem39b Tmem63b Tmod2 Tmpo Tmtc4 Tmx4 Tnfaip6 Tnfaip8l3 Tnfrsf21 Tnik Tnrc6a Tnrc6b Trak2 Trappc10 Trim2 Trim32 Trim44
Trip12 Trp53inp1 Trp63 Tsc22d2 Tsc22d3 Tsen34 Tshz3 Ttc14 Tubgcp3 Tvp23b Twf1 Twnk Txnl1 U2surp Uba6 Ubap1 Ube2k Ube2n Ube2q1 Ube2t Ube2v2 Ube2z Ube3a Ube4a Ubfd1
Ubn1 Ubn2 Ufl1 Ugcg Ugdh Uimc1 Unc13c Unc45b Usp32 Usp7 Usp9x Utp4 Vdac2 Vezf1 Vps33a Vps37a Washc3 Washc4 Wasl Wbp2nl Wdtc1 Wnk1 Wnt5a Wwtr1 Xiap
Xk Xpo1 Yeats4 Yipf6 Yod1 Ythdc1 Ythdc2 Ywhab Zbtb18 Zbtb21 Zbtb26 Zbtb34 Zbtb37 Zbtb41 Zbtb44 Zc3h11a Zcchc2 Zeb2 Zfa-ps Zfand1 Zfand3 Zfand5 Zfand6 Zfhx3 Zfhx4
Zfp148 Zfp280c Zfp292 Zfp362 Zfp407 Zfp462 Zfp503 Zfp516 Zfp518a Zfp532 Zfp64 Zfp703 Zfp704 Zfp706 Zfp827 Zfp933 Zfx Zhx2 Zic3 Zmat3 Zpld2 Zrsr2 Zzz3
